Disease: acute kidney failure
Species: Xenopus laevis
Database: Alliance of Genome Resources disease annotations
Description: Abrupt reduction in kidney function. Acute kidney injury encompasses the entire spectrum of the syndrome including acute kidney failure; ACUTE KIDNEY TUBULAR NECROSIS; and other less severe conditions.
Identifier: DOID:3021
Synonyms: acute kidney failures; Acute Kidney Injuries; Acute Kidney Injury; Acute Kidney Insufficiencies; Acute Kidney Insufficiency; Acute Renal Failure
Parent terms: is a kidney failure
Child terms with annotated genes: acute kidney tubular necrosis (1)
Evidence codes: IEA electronic annotation

Associated genes (63):
- crp.2.S (C-reactive protein, pentraxin-related, gene 2 S homeolog): implicated via orthology, IEA based on CRP (Hsa)
- adm.S (adrenomedullin S homeolog): implicated via orthology, IEA based on ADM (Hsa)
- glo1.L (glyoxalase 1 L homeolog): implicated via orthology, IEA based on GLO1 (Hsa)
- proc.S (protein C, inactivator of coagulation factors Va and VIIIa S homeolog): implicated via orthology, IEA based on PROC (Hsa)
- havcr1.L (hepatitis A virus cellular receptor 1 L homeolog): marker via orthology, IEA based on HAVCR1 (Hsa)
- serpinc1.L (serpin peptidase inhibitor, clade C (antithrombin), member 1 L homeolog): marker via orthology, IEA based on SERPINC1 (Hsa)
- egf.L (epidermal growth factor L homeolog): marker via orthology, IEA based on EGF (Hsa)
- cfh.S (complement factor H S homeolog): implicated via orthology, IEA based on CFH (Hsa)
- adrb2.S (adrenoceptor beta 2 S homeolog): implicated via orthology, IEA based on ADRB2 (Hsa)
- adm.L (adrenomedullin L homeolog): implicated via orthology, IEA based on ADM (Hsa)
- nppb.S (natriuretic peptide B S homeolog): marker via orthology, IEA based on NPPB (Hsa)
- daxx.L (death-associated protein 6 L homeolog): marker via orthology, IEA based on DAXX (Hsa)
- proc.L (protein C, inactivator of coagulation factors Va and VIIIa L homeolog): implicated via orthology, IEA based on PROC (Hsa)
- gpx3.L (glutathione peroxidase 3 L homeolog): marker via orthology, IEA based on GPX3 (Hsa)
- alb.S (albumin S homeolog): marker via orthology, IEA based on ALB (Hsa)
- nppa.S (natriuretic peptide A S homeolog): implicated via orthology, IEA based on NPPA (Hsa)
- ambp.L (alpha-1-microglobulin/bikunin precursor L homeolog): implicated via orthology, IEA based on AMBP (Hsa)
- epo.S (erythropoietin S homeolog): implicated via orthology, IEA based on EPO (Hsa)
- anxa5.S (annexin A5 S homeolog): implicated via orthology, IEA based on ANXA5 (Hsa)
- crp.L (C-reactive protein, pentraxin-related L homeolog): implicated via orthology, IEA based on CRP (Hsa)
- nppa.L (natriuretic peptide A L homeolog): implicated via orthology, IEA based on NPPA (Hsa)
- adipoq.L (adiponectin, C1Q and collagen domain containing L homeolog): implicated via orthology, IEA based on ADIPOQ (Hsa)
- serpinc1.S (serpin peptidase inhibitor, clade C (antithrombin), member 1 S homeolog): marker via orthology, IEA based on SERPINC1 (Hsa)
- itgb2.L (integrin subunit beta 2 L homeolog): marker via orthology, IEA based on ITGB2 (Hsa)
- acvr2b.S (activin A receptor type 2B S homeolog): implicated via orthology, IEA based on ACVR2B (Hsa)
- serpina1.S (serpin peptidase inhibitor, clade A (alpha-1 antiproteinase, antitrypsin), member 1 S homeolog): implicated via orthology, IEA based on SERPINA1 (Hsa)
- il6.S (interleukin 6 S homeolog): marker via orthology, IEA based on IL6 (Hsa)
- ctla4.S (cytotoxic T-lymphocyte associated protein 4 S homeolog): implicated via orthology, IEA based on CTLA4 (Hsa)
- adipoq.S (adiponectin, C1Q and collagen domain containing S homeolog): implicated via orthology, IEA based on ADIPOQ (Hsa)
- slc22a2.S (solute carrier family 22 (organic cation transporter), member 2 S homeolog): implicated via orthology, IEA based on SLC22A2 (Hsa)
- gstp1.L (glutathione S-transferase pi 1 L homeolog): marker via orthology, IEA based on GSTP1 (Hsa)
- serpina1.L (serpin peptidase inhibitor, clade A (alpha-1 antiproteinase, antitrypsin), member 1 L homeolog): implicated via orthology, IEA based on SERPINA1 (Hsa)
- apoa1.L (apolipoprotein A-I L homeolog): implicated via orthology, IEA based on APOA1 (Hsa)
- crp.2.L (C-reactive protein, pentraxin-related, gene 2 L homeolog): implicated via orthology, IEA based on CRP (Hsa)
- nppb.L (natriuretic peptide B L homeolog): marker via orthology, IEA based on NPPB (Hsa)
- mmp3.L (matrix metallopeptidase 3 L homeolog): marker via orthology, IEA based on MMP3 (Hsa)
- anxa5.L (annexin A5 L homeolog): implicated via orthology, IEA based on ANXA5 (Hsa)
- cfh.L (complement factor H L homeolog): implicated via orthology, IEA based on CFH (Hsa)
- serpine1.L (serpin peptidase inhibitor, clade E (nexin, plasminogen activator inhibitor type 1), member 1 L homeolog): marker via orthology, IEA based on SERPINE1 (Hsa)
- csf1.S (colony stimulating factor-1 S homeolog): marker via orthology, IEA based on CSF1 (Hsa)
- mpo.S (myeloperoxidase S homeolog): implicated via orthology, IEA based on MPO (Hsa)
- tnfrsf1a.L (TNF receptor superfamily member 1A L homeolog): marker via orthology, IEA based on TNFRSF1A (Hsa)
- fgb.L (fibrinogen beta chain L homeolog): implicated via orthology, IEA based on FGB (Hsa)
- serpine1.S (serpin peptidase inhibitor, clade E (nexin, plasminogen activator inhibitor type 1), member 1 S homeolog): marker via orthology, IEA based on SERPINE1 (Hsa)
- rnls.L (renalase, FAD-dependent amine oxidase L homeolog): implicated via orthology, IEA based on RNLS (Hsa)
- il6.L (interleukin 6 L homeolog): marker via orthology, IEA based on IL6 (Hsa)
- glo1.S (glyoxalase 1 S homeolog): implicated via orthology, IEA based on GLO1 (Hsa)
- crp.4.L (C-reactive protein, pentraxin-related, gene 4 L homeolog): implicated via orthology, IEA based on CRP (Hsa)
- epo.L (erythropoietin L homeolog): implicated via orthology, IEA based on EPO (Hsa)
- acvr2b.L (activin A receptor type 2B L homeolog): implicated via orthology, IEA based on ACVR2B (Hsa)
- fgb.S (fibrinogen beta chain S homeolog): implicated via orthology, IEA based on FGB (Hsa)
- gfer.L (growth factor, augmenter of liver regeneration L homeolog): implicated via orthology, IEA based on GFER (Hsa)
- fas.S (Fas cell surface death receptor S homeolog): marker via orthology, IEA based on FAS (Hsa)
- plat.L (plasminogen activator, tissue L homeolog): marker via orthology, IEA based on PLAT (Hsa)
- ctla4.L (cytotoxic T-lymphocyte associated protein 4 L homeolog): implicated via orthology, IEA based on CTLA4 (Hsa)
- alb.L (albumin L homeolog): marker via orthology, IEA based on ALB (Hsa)
- mpo.L (myeloperoxidase L homeolog): implicated via orthology, IEA based on MPO (Hsa)
- adrb2.L (adrenoceptor beta 2 L homeolog): implicated via orthology, IEA based on ADRB2 (Hsa)
- slc22a2.L (solute carrier family 22 (organic cation transporter), member 2 L homeolog): implicated via orthology, IEA based on SLC22A2 (Hsa)
- ren.S (renin S homeolog): marker via orthology, IEA based on REN (Hsa)
- apoa1.S (apolipoprotein A-I S homeolog): implicated via orthology, IEA based on APOA1 (Hsa)
- gpx3.S (glutathione peroxidase 3 S homeolog): marker via orthology, IEA based on GPX3 (Hsa)
- tnfrsf1a.S (TNF receptor superfamily member 1A S homeolog): marker via orthology, IEA based on TNFRSF1A (Hsa)
